Organism: Danio rerio
Source: Alliance of Genome Resources disease annotations
Evidence codes: IEA electronic annotation

Associated genes (1):
- gdf9 (growth differentiation factor 9): implicated via orthology, IEA based on GDF9 (Hsa)

Disease: primary ovarian insufficiency 14
A primary ovarian insufficiency that has material basis in homozygous mutation in the GDF9 gene on chromosome 5q31.
Identifier: DOID:0080871
Synonyms: POF14; premature ovarian failure 14
Parent terms: is a autosomal recessive disease; is a primary ovarian insufficiency
